ubiquitin ligase complex scaffold activity
Dictyostelium discoideum, Gene Ontology annotations

The binding activity of a molecule that brings together an ubiquitin ligase and an ubiquitin ligase-substrate adaptor, permitting those molecules to function in a coordinated way.

Identifier: GO:0160072
Parent terms: is a protein complex scaffold activity
Aspect: molecular function
Evidence codes: IBA biological aspect of ancestor

Genes annotated directly: enables, IBA (5):
culA, culB, culC, culD, culE
